Spirapril Metabolism Pathway
Rattus norvegicus, SMPDB, Enrichment Map gene sets

Identifier: SMP0000598
Note: members projected from human orthologs

Genes (1):
- Ace (angiotensin I converting enzyme)
